Organism: Homo sapiens
Source: Enrichr library Orphanet Augmented 2021
Set type: genes associated with a disease
Resource: http://www.orphadata.org/

Genes (102):
- ACIN1 (apoptotic chromatin condensation inducer 1)
- ANKRD11 (ankyrin repeat domain 11)
- ARID1A (AT-rich interaction domain 1A)
- ARID3B (AT-rich interaction domain 3B)
- ATXN2L (ataxin 2 like)
- BAZ2A (bromodomain adjacent to zinc finger domain 2A)
- BCORL1 (BCL6 corepressor like 1)
- BICRA (BRD4 interacting chromatin remodeling complex associated protein)
- BRD4 (bromodomain containing 4)
- CCNK (cyclin K)
- CDK11B (cyclin dependent kinase 11B)
- CHERP (calcium homeostasis endoplasmic reticulum protein)
- CMIP (c-Maf inducing protein)
- CNOT3 (CCR4-NOT transcription complex subunit 3)
- CREBBP (CREB binding lysine acetyltransferase)
- DAZAP1 (DAZ associated protein 1)
- DNMT1 (DNA methyltransferase 1)
- DOT1L (DOT1 like histone lysine methyltransferase)
- EHMT1 (euchromatic histone lysine methyltransferase 1)
- EP300 (EP300 lysine acetyltransferase)
- EP400 (E1A binding protein p400)
- FAM193A (family with sequence similarity 193 member A)
- FAM222B (family with sequence similarity 222 member B)
- FBRSL1 (fibrosin like 1)
- FUS (FUS DNA/RNA binding protein)
- GATAD2A (GATA zinc finger domain containing 2A)
- GATAD2B (GATA zinc finger domain containing 2B)
- GPATCH8 (G-patch domain containing 8)
- GTF2IP13 (general transcription factor IIi pseudogene 13)
- HCFC1 (host cell factor C1)
- HNRNPD (heterogeneous nuclear ribonucleoprotein D)
- HNRNPUL1 (heterogeneous nuclear ribonucleoprotein U like 1)
- ILF3 (interleukin enhancer binding factor 3)
- KDM2B (lysine demethylase 2B)
- KDM6B (lysine demethylase 6B)
- KHSRP (KH-type splicing regulatory protein)
- KMT2B (lysine methyltransferase 2B)
- KMT2D (lysine methyltransferase 2D)
- LARP1 (La ribonucleoprotein 1, translational regulator)
- LRRK1 (leucine rich repeat kinase 1)
- MAP2K7 (mitogen-activated protein kinase kinase 7)
- MARK2 (microtubule affinity regulating kinase 2)
- MBD6 (methyl-CpG binding domain protein 6)
- MDC1 (mediator of DNA damage checkpoint 1)
- MED25 (mediator complex subunit 25)
- MGRN1 (mahogunin ring finger 1)
- MIDN (midnolin)
- MNT (MAX network transcriptional repressor)
- NCOA6 (nuclear receptor coactivator 6)
- NCOR2 (nuclear receptor corepressor 2)
- NELFA (negative elongation factor complex member A)
- NUP214 (nucleoporin 214)
- NUTM1 (NUT midline carcinoma family member 1)
- PCBP2 (poly(rC) binding protein 2)
- PELP1 (proline, glutamate and leucine rich protein 1)
- PHACTR4 (phosphatase and actin regulator 4)
- PHF12 (PHD finger protein 12)
- PLAGL2 (PLAG1 like zinc finger 2)
- POLE (DNA polymerase epsilon, catalytic subunit)
- POLR2A (RNA polymerase II subunit A)
- POM121 (POM121 transmembrane nucleoporin)
- POM121C (POM121 transmembrane nucleoporin C)
- PROSER1 (proline and serine rich 1)
- PROSER3 (proline and serine rich 3)
- PRR12 (proline rich 12)
- PRRC2C (proline rich coiled-coil 2C)
- PTPN23 (protein tyrosine phosphatase non-receptor type 23)
- RAVER1 (ribonucleoprotein, PTB binding 1)
- REXO1 (RNA exonuclease 1 homolog)
- RFX1 (regulatory factor X1)
- RNF44 (ring finger protein 44)
- SAFB (scaffold attachment factor B)
- SAFB2 (scaffold attachment factor B2)
- SAMD4B (sterile alpha motif domain containing 4B)
- SCAF4 (SR-related CTD associated factor 4)
- SETD1A (SET domain containing 1A, histone lysine methyltransferase)
- SETD1B (SET domain containing 1B, histone lysine methyltransferase)
- SETD5 (SET domain containing 5)
- SF1 (splicing factor 1)
- SF3A1 (splicing factor 3a subunit 1)
- SF3A2 (splicing factor 3a subunit 2)
- SLX4 (SLX4 structure-specific endonuclease subunit)
- SMARCA4 (SWI/SNF related BAF chromatin remodeling complex subunit ATPase 4)
- SMG7 (SMG7 nonsense mediated mRNA decay factor)
- SP2 (Sp2 transcription factor)
- SPEN (spen family transcriptional repressor)
- SRCAP (Snf2 related CREBBP activator protein)
- SRRM1 (serine and arginine repetitive matrix 1)
- SRRM2 (serine/arginine repetitive matrix 2)
- SYMPK (symplekin scaffold protein)
- SYNGAP1 (synaptic Ras GTPase activating protein 1)
- TAF4 (TATA-box binding protein associated factor 4)
- TCOF1 (treacle ribosome biogenesis factor 1)
- UBE2O (ubiquitin conjugating enzyme E2 O)
- USP36 (ubiquitin specific peptidase 36)
- WIZ (WIZ zinc finger)
- YLPM1 (YLP motif containing 1)
- ZC3H18 (zinc finger CCCH-type containing 18)
- ZC3H4 (zinc finger CCCH-type containing 4)
- ZMIZ2 (zinc finger MIZ-type containing 2)
- ZNF142 (zinc finger protein 142)
- ZNF592 (zinc finger protein 592)

Gene set: NUT midline carcinoma ORPHA:443167
